valine transport
Macaca mulatta, Gene Ontology annotations

The directed movement of valine, 2-amino-3-methylbutanoic acid, into, out of or within a cell, or between cells, by means of some agent such as a transporter or pore.

Identifier: GO:0015829
Parent terms: is a branched-chain amino acid transport; is a neutral amino acid transport
Child terms with annotated genes: L-valine transmembrane transport (1)
Aspect: biological process
Evidence codes: IEA electronic annotation

Genes annotated directly (3):
- SLC7A8 (solute carrier family 7 member 8): involved in, IEA
- SLC3A2 (solute carrier family 3 member 2): involved in, IEA
- SLC7A5 (solute carrier family 7 member 5): involved in, IEA

Further genes annotated to more specific terms (1):
- SLC43A1 (solute carrier family 43 member 1)
